Organism: Danio rerio
Source: Alliance of Genome Resources disease annotations
Evidence codes: IEA electronic annotation

Associated genes (2):
- dlc (deltaC): implicated via orthology, IEA based on DLL3 (Hsa), Dll3 (Mmu)
- dlb (deltaB): implicated via orthology, IEA based on DLL3 (Hsa), Dll3 (Mmu)

Disease: spondylocostal dysostosis 1
A spondylocostal dysostosis that has material basis in homozygous or compound heterozygous mutation in the DLL3 gene on chromosome 19q13.2.
Identifier: DOID:0112365
Synonyms: autosomal recessive spondylocostal dysostosis 1; costovertebral dysplasia; DLL3-related condition; DLL3-related disorder; Jarcho-Levin syndrome; SCDO1
Parent terms: is a syndrome; is a Spondylocostal Dysostosis, Autosomal Recessive; is a Multiple Abnormalities; is a Diaphragmatic Hernia
